monocyte chemotaxis
Gallus gallus, Gene Ontology annotations

The movement of a monocyte in response to an external stimulus.

Identifier: GO:0002548
Parent terms: is a leukocyte chemotaxis; is a mononuclear cell migration; is a myeloid leukocyte migration
Aspect: biological process
Evidence codes: IBA biological aspect of ancestor; IDA direct assay; IEA electronic annotation; ISS sequence or structural similarity

Genes annotated directly (3):
- LGALS3 (galectin 3): involved in, IBA; IEA
- IL8L2 (interleukin 8 like 2): involved in, IDA (occurs in chorioallantoic membrane) PMID:9878121
- ANXA1 (annexin A1): involved in, IEA; ISS

Genes annotated directly: involved in, IEA (4):
- TNFSF11 (tumor necrosis factor superfamily member 11)
- MSMP (microseminoprotein, prostate associated)
- FLT1 (fms related receptor tyrosine kinase 1)
- PTPRO (protein tyrosine phosphatase, receptor type O)
